PMC7479141-41598 2020 70724 MOESM2 ESM.xlsx-S7 Gene Cards look-up-Unnamed 1
Homo sapiens, Enrichr library Rummagene signatures

Study: PMC7479141
Set type: gene sets mined from supplementary tables of open-access papers
Resource: https://rummagene.com/

Labelled up (10):
- CDH2 (cadherin 2)
- FLNB (filamin B)
- LMO4 (LIM domain only 4)
- MMS22L (MMS22 like, DNA repair protein)
- R3HDM1 (R3H domain containing 1)
- REC114 (REC114 meiotic recombination protein)
- SLC27A6 (solute carrier family 27 member 6)
- SLC9C1 (solute carrier family 9 member C1)
- TMEM232 (transmembrane protein 232)
- ZNF831 (zinc finger protein 831)
